GO term: voltage-gated calcium channel activity involved in AV node cell action potential
Species: Macaca mulatta
Database: Gene Ontology annotations
Description: Enables the transmembrane transfer of a calcium ion by a voltage-gated channel across the plasma membrane of an AV node cardiac muscle cell that contributes to the depolarization phase of an action potential. A voltage-gated channel is a channel whose open state is dependent on the voltage across the membrane in which it is embedded.
Identifier: GO:0086056
Synonyms: voltage-gated calcium channel activity involved in atrioventricular node cardiac muscle cell action potential; voltage-gated calcium channel activity involved in AV node cardiac muscle cell action potential
Parent terms: is a voltage-gated calcium channel activity involved in cardiac muscle cell action potential
Aspect: molecular function
Evidence codes: IEA electronic annotation

Genes annotated directly (2):
- CACNA1C (calcium voltage-gated channel subunit alpha1 C): enables, IEA
- CACNB2 (calcium voltage-gated channel auxiliary subunit beta 2): contributes to, IEA
